Organism: Danio rerio
Source: Gene Ontology annotations
Aspect: biological process
Evidence codes: IGI genetic interaction; IMP mutant phenotype

Genes annotated directly (4):
- sema5ba (sema domain, seven thrombospondin repeats (type 1 and type 1-like), transmembrane domain (TM) and short cytoplasmic domain, (semaphorin) 5Ba): acts upstream of or within, IGI with ZFIN:ZDB-MRPHLNO-171204-1 PMID:26733807
- en2a (engrailed homeobox 2a): acts upstream of or within, IGI with ZFIN:ZDB-MRPHLNO-171117-10, ZFIN:ZDB-MRPHLNO-171117-11, ZFIN:ZDB-MRPHLNO-171117-6, ZFIN:ZDB-MRPHLNO-171117-7 PMID:28807781; IGI with ZFIN:ZDB-MRPHLNO-171117-11, ZFIN:ZDB-MRPHLNO-171117-7, ZFIN:ZDB-MRPHLNO-171117-9 PMID:28807781
- alcamb (activated leukocyte cell adhesion molecule b): acts upstream of or within, IMP PMID:19107846
- en1a (engrailed homeobox 1a): acts upstream of or within, IGI with ZFIN:ZDB-MRPHLNO-171117-10, ZFIN:ZDB-MRPHLNO-171117-11, ZFIN:ZDB-MRPHLNO-171117-6, ZFIN:ZDB-MRPHLNO-171117-7 PMID:28807781; IGI with ZFIN:ZDB-MRPHLNO-171117-11, ZFIN:ZDB-MRPHLNO-171117-7, ZFIN:ZDB-MRPHLNO-171117-9 PMID:28807781

GO term: axonogenesis involved in innervation
The neurite development process that generates a long process of a neuron, as it invades a target tissue.
Identifier: GO:0060385
Parent terms: is a axonogenesis; part of innervation
